neurofilament bundle assembly
Canis lupus familiaris, Gene Ontology annotations

The assembly of neurofilaments into bundles, in which the filaments are longitudinally oriented, with numerous crossbridges between them. Neurofilament bundles may be cross-linked to each other, to membrane-bounded organelles or other cytoskeletal structures such as microtubules.

Identifier: GO:0033693
Synonyms: NF bundle assembly
Parent terms: is a intermediate filament bundle assembly
Aspect: biological process
Evidence codes: IBA biological aspect of ancestor; IEA electronic annotation

Genes annotated directly (2):
- NEFM (neurofilament medium chain): involved in, IBA; IEA
- NEFL (neurofilament light chain): involved in, IBA; IEA
